microRNA set: copper ion transport (GO:0006825)
Species: Homo sapiens
Database: miEAA, GO Annotations indirect mature

microRNAs (224):
hsa-miR-6836-5p hsa-miR-567 hsa-miR-383-5p hsa-miR-1976 hsa-miR-6788-5p hsa-miR-4451 hsa-miR-4279 hsa-miR-32-5p hsa-miR-484 hsa-miR-92b-3p hsa-miR-183-5p hsa-miR-5699-3p hsa-miR-5579-5p hsa-miR-6750-3p hsa-miR-5582-5p hsa-miR-200c-5p hsa-miR-6779-5p hsa-miR-30c-2-3p hsa-miR-652-3p hsa-miR-4465 hsa-miR-10a-5p hsa-miR-661 hsa-miR-339-5p hsa-miR-3927-3p hsa-miR-4728-5p
hsa-let-7c-5p hsa-miR-190a-3p hsa-miR-6884-5p hsa-miR-301a-3p hsa-miR-4680-3p hsa-miR-3925-5p hsa-let-7b-5p hsa-miR-30a-3p hsa-miR-6785-5p hsa-miR-21-5p hsa-miR-508-5p hsa-miR-6893-5p hsa-miR-222-3p hsa-miR-4725-5p hsa-miR-130a-3p hsa-miR-4458 hsa-miR-4301 hsa-miR-6513-3p hsa-miR-3913-5p hsa-miR-9500 hsa-miR-526a-5p hsa-miR-335-5p hsa-miR-3156-3p hsa-miR-766-3p hsa-miR-6782-3p
hsa-miR-4500 hsa-miR-4501 hsa-miR-6513-5p hsa-miR-6771-3p hsa-miR-665 hsa-miR-6720-5p hsa-miR-485-5p hsa-miR-550a-3p hsa-miR-6722-3p hsa-miR-4517 hsa-miR-875-5p hsa-miR-3924 hsa-miR-5580-3p hsa-miR-1260a hsa-miR-10b-5p hsa-miR-98-5p hsa-miR-5694 hsa-miR-4478 hsa-miR-1237-3p hsa-miR-548an hsa-miR-301b-3p hsa-miR-520c-5p hsa-miR-500b-3p hsa-miR-3680-5p hsa-miR-519b-5p
hsa-miR-4696 hsa-miR-6511b-5p hsa-miR-7106-5p hsa-miR-374b-5p hsa-miR-6869-5p hsa-miR-3177-5p hsa-miR-615-3p hsa-let-7a-5p hsa-miR-188-3p hsa-miR-3926 hsa-miR-3689a-3p hsa-miR-185-5p hsa-miR-203b-3p hsa-miR-30e-3p hsa-miR-148b-3p hsa-miR-454-3p hsa-miR-8062 hsa-miR-3929 hsa-miR-124-3p hsa-miR-3065-5p hsa-miR-5189-5p hsa-miR-4655-5p hsa-miR-9-5p hsa-miR-367-3p hsa-miR-4793-3p
hsa-miR-6799-5p hsa-miR-1909-3p hsa-miR-130b-3p hsa-miR-183-3p hsa-miR-4476 hsa-miR-1284 hsa-miR-570-3p hsa-miR-495-3p hsa-miR-3123 hsa-miR-7160-5p hsa-miR-6727-3p hsa-miR-4649-3p hsa-miR-1827 hsa-miR-6132 hsa-miR-3614-5p hsa-miR-4427 hsa-miR-511-3p hsa-miR-137-3p hsa-miR-5187-3p hsa-let-7i-5p hsa-miR-24-3p hsa-miR-3187-5p hsa-miR-4251 hsa-miR-5688 hsa-miR-6777-5p
hsa-miR-7-2-3p hsa-miR-196a-3p hsa-miR-520g-5p hsa-miR-519c-5p hsa-miR-655-5p hsa-miR-101-3p hsa-miR-1273h-5p hsa-miR-335-3p hsa-miR-939-3p hsa-miR-363-3p hsa-miR-5583-3p hsa-miR-223-5p hsa-let-7g-5p hsa-miR-122-5p hsa-miR-6876-5p hsa-miR-4722-3p hsa-miR-1297 hsa-miR-6831-5p hsa-miR-522-5p hsa-miR-7-1-3p hsa-let-7e-5p hsa-miR-887-5p hsa-miR-3689b-3p hsa-miR-4682 hsa-miR-30c-1-3p
hsa-miR-6808-5p hsa-miR-3650 hsa-miR-320a-3p hsa-miR-3529-3p hsa-miR-6780a-5p hsa-miR-1207-3p hsa-miR-582-5p hsa-miR-3144-3p hsa-miR-3190-5p hsa-miR-574-5p hsa-miR-5011-5p hsa-miR-30d-3p hsa-miR-6747-3p hsa-miR-92a-3p hsa-miR-1277-5p hsa-miR-26b-5p hsa-miR-1285-3p hsa-let-7d-5p hsa-miR-6825-5p hsa-miR-1257 hsa-miR-518d-5p hsa-miR-518f-5p hsa-miR-523-5p hsa-miR-6860 hsa-miR-4736
hsa-miR-519a-5p hsa-miR-1260b hsa-miR-4306 hsa-miR-297 hsa-miR-27a-3p hsa-miR-548c-3p hsa-miR-4295 hsa-miR-940 hsa-miR-4764-3p hsa-miR-30a-5p hsa-miR-3689c hsa-miR-450a-1-3p hsa-miR-612 hsa-miR-518e-5p hsa-miR-622 hsa-miR-4635 hsa-miR-1537-3p hsa-miR-6849-3p hsa-miR-5571-3p hsa-miR-6512-3p hsa-miR-6811-5p hsa-miR-6889-5p hsa-miR-26a-5p hsa-miR-4533 hsa-miR-4421
hsa-miR-3122 hsa-miR-30b-3p hsa-miR-6883-5p hsa-miR-27b-3p hsa-miR-155-5p hsa-miR-451b hsa-miR-548s hsa-miR-423-3p hsa-miR-3666 hsa-miR-218-5p hsa-miR-3614-3p hsa-miR-493-5p hsa-miR-539-5p hsa-let-7f-5p hsa-miR-16-5p hsa-miR-616-5p hsa-miR-186-5p hsa-miR-7703 hsa-miR-6501-3p hsa-miR-6867-5p hsa-miR-25-3p hsa-miR-3667-5p hsa-miR-6500-3p hsa-miR-149-3p
